PMC2657476__F1
Homo sapiens, Harmonizome dataset PFOCR Pathway Figure Associations 2023

ErbB Receptors in the Biology and Pathology of the Aerodigestive Tract (Pathway Figure Optical Character Recognition, )

Study: PMC2657476
Link: https://pfocr.wikipathways.org/figures/PMC2657476__F1.html
Set type: pathway

Genes (8):
- BAD (BCL2 associated agonist of cell death)
- BCL2 (BCL2 apoptosis regulator)
- EGFR (epidermal growth factor receptor)
- GAB1 (GRB2 associated binding protein 1)
- GRB2 (growth factor receptor bound protein 2)
- PDK1 (pyruvate dehydrogenase kinase 1)
- SRC (SRC proto-oncogene, non-receptor tyrosine kinase)
- STAT3 (signal transducer and activator of transcription 3)
